MIB complex
Homo sapiens, Harmonizome dataset GO Cellular Component Annotations 2023

Link: http://amigo.geneontology.org/amigo/term/GO:0140275
Set type: cellular component
Association: gene-cellular component associations from curated gene annotations
Measurement: association by literature curation

Genes (13):
- APOOL (apolipoprotein O like)
- CHCHD6 (coiled-coil-helix-coiled-coil-helix domain containing 6)
- MICOS10 (mitochondrial contact site and cristae organizing system subunit 10)
- MTX2 (metaxin 2)
- MTX1 (metaxin 1)
- HSPA9 (heat shock protein family A (Hsp70) member 9)
- IMMT (inner membrane mitochondrial protein)
- MICOS13 (mitochondrial contact site and cristae organizing system subunit 13)
- SAMM50 (SAMM50 sorting and assembly machinery component)
- APOO (apolipoprotein O)
- MTX3 (metaxin 3)
- CHCHD3 (coiled-coil-helix-coiled-coil-helix domain containing 3)
- DNAJC11 (DnaJ heat shock protein family (Hsp40) member C11)
